GO term: single-strand break-containing DNA binding
Species: Xenopus laevis
Database: Gene Ontology annotations
Description: Binding to damaged DNA containing single-strand breaks (SSBs).
Identifier: GO:1990165
Synonyms: single-strand break-containing damaged DNA binding; SSB-containing DNA binding
Parent terms: is a damaged DNA binding
Aspect: molecular function
Evidence codes: ISS sequence or structural similarity

Genes annotated directly (1):
- parp1.L (poly(ADP-ribose) polymerase 1 L homeolog): enables, ISS
